Organism: Homo sapiens
Source: Harmonizome dataset DISEASES Text-mining Gene-Disease Association Evidence Scores 2025
Set type: disease
Association: gene-disease associations from automated text-mining of biomedical literature
Measurement: association by text-mining

Genes (1439):
FGFR2, FGFR3, MSX2, FGFR1, GLI3, HOXD13, TWIST1, GDF5, IHH, MESP2, RUNX2, EFNB1, LMBR1, SHH, RECQL4, NOG, EVC2, SF3B4, RAB23, TBX4, FGF8, FRAS1, FREM2, TBX6, GNAS,
FREM1, ZP2, FBN1, LFNG, TCF12, MSX1, ALX4, FGF10, BHLHA9, BMP4, BMP2, SOX9, FGF9, ADAMTS17, ADAMTS10, PDE4D, FGF4, NELL1, CACNA1C, PTH, PTHLH, FGF18, GLI1, FGF3, BMPR1B,
FGF7, HOXA13, FGF13, IL11RA, BBS9, DHCR7, FGF16, PTCH1, DLX5, WDR35, COL2A1, FGF17, IRF6, SMAD6, ARID1B, SP7, FGF20, RIPPLY2, POR, PRKAR1A, OFD1, ALPL, IFT43, FGF22, FGF6,
WDR19, TCOF1, EVC, PDE3A, ADAMTSL2, FGF5, DLL3, GDF6, FBN2, BGLAP, IFT122, PHEX, FGF2, EFTUD2, TGFB1, SOST, MEGF8, CYP26B1, ACAN, CCNQ, AXIN2, BMP7, DLX6, B3GLCT, RECQL5,
PTH1R, TRPS1, PORCN, GJA1, TWIST2, RECQL, BBS1, HOXD12, ADAMTS20, TBX5, HDAC4, EPHA4, CTNNB1, BMPR1A, STX16, EFNA4, HAND2, KCNJ2, ANKRD11, GLI2, DYNC2H1, BBS10, SMAD9, LTBP2, IFT140,
TGFBR1, FGF23, TTC21B, WNT5A, ZSWIM6, CHSY1, F8, HOXD11, IFT80, FGFR4, PRRX1, TGFBR2, ZIC1, JAG1, IBSP, COL1A1, FBLN1, BBS2, ACVR1, GHRH, TGFB3, LRP5, WRN, PITX1, ALX3,
SHOX, CHD7, NIPBL, TP63, BBS7, SMO, BBS12, PLPPR3, FGF1, HES7, LTBP3, WDPCP, CYP21A2, EXT1, CDC45, POLR1A, PTPN11, FGFRL1, IGF1, ROR2, TBX1, POLR1D, TRIM8, IQCE, IFT172,
BBS5, SLC26A2, PAX3, BBS4, TGFB2, SPP1, KIF7, MKS1, FBXW4, KMT2D, GREM2, WNT3A, WNT1, WNT10B, IFT52, CHRD, DLX2, KIAA0586, CYP17A1, EGF, TTC8, PAX9, ADAMTSL4, GREM1, COL10A1,
IFT27, SUFU, PAX6, CTSK, SMAD4, VPREB1, ALX1, EVX2, CEP290, WNT6, NOTCH2, ERF, PRKACA, PRKACG, COL1A2, LMX1B, GAPDH, DVL1, PRKACB, OTX2, PITX2, BMPR2, TNFSF11, GRHL3, SALL1,
SPECC1L, SOX6, BBIP1, ZIC2, NECTIN4, AHDC1, LRP6, AKT1, EPHA1, MAF, NPR2, FRS2, ARL13B, BMP3, SMOC1, NECTIN1, CYP51A1, FLNA, WNT7A, INTU, DMP1, MAPK3, SRY, NSD1, FERD3L,
EOGT, CPLANE1, GDF2, ADAMTS9, DHH, FAM20C, SMC1A, TMEM216, RAI1, FLNB, SIX3, TFAP2A, WNT9A, PIK3CA, DUSP6, NKX3-2, IL11, TMEM67, SMAD3, ACTB, RBPJ, CREBBP, NPPC, EXT2, GLB1,
MECP2, CWC27, DKK1, BMPER, SIX2, TP53, COLEC11, SOX2, TBX22, CYP26A1, TRPV4, SOX10, EN1, KDM6A, DLL1, JAG2, LRIT3, ANOS1, SMAD2, POMC, B3GAT3, IFT88, FN1, ALDH1A2, CDON,
VWF, LRP4, TXNL4A, SLC25A24, SRRT, INS, ALB, EFCAB7, AXIN1, KIF3A, NOTCH1, COL9A1, YY1AP1, DVL3, SDCCAG8, KAT6B, HOXA11, NPHP1, MYH3, NEK1, COL9A2, LTBP1, RAD21, SOX5, SMC3,
FOXC1, PRMT7, EP300, TMEM11, GALNS, PAPSS2, KCNQ1, ALMS1, WNT4, SHOC2, FUZ, PCNT, TBX2, C2CD3, SPRY2, CEP120, CNTLN, CTCF, ARSB, ESCO2, DYNC2LI1, FGD1, SOS1, CDH17, PAX1,
SOX11, ADAMTS5, VANGL2, TNFRSF11B, HRAS, HOXD9, MMP13, ARHGAP31, GNRH1, H3-3B, DNAH8, FOXF1, GPC3, PLPPR4, MEPE, GPC1, H3-4, IDUA, H3-5, H3C13, ENPP1, H3C12, EXTL3, SMAD5, GATA4,
ZIC3, EHMT1, FYRD1, PROKR2, CYB5A, COL11A1, PRKG2, LEMD3, RBM8A, MAP2K1, ZNF462, CHST3, HSPG2, RPGRIP1L, LMNA, BMP5, EYA1, DNM3, WNT9B, KAT6A, SFRP4, SOX3, MYC, PDGFRA, BCL11B,
SF3B2, CRTAP, MTOR, FREM3, FMR1, FURIN, HOXA2, NF1, ACP5, PIK3CG, FZD2, MIPOL1, ELN, RAB39B, NOTCH3, EFNA2, DSPP, ALG6, PIK3CD, XYLT1, PIK3CB, SFRP2, RNF32, POFUT1, EFNB2,
IGF2, RSPRY1, CC2D2A, RORA, SNRPB, BMP6, POC1A, WLS, CACNA1E, NFIA, DONSON, TBX3, PAX2, GAS1, DLX3, SLC34A3, ADAMTS2, WNT10A, SCAPER, RIPK4, NFIX, LZTFL1, RARG, SCN5A, ADAMTS4,
SATB2, RET, IFT74, TCTN3, FOXL2, EPHA7, SIX1, SBDS, DPCD, MATN3, IFT81, COMP, KCNH2, CDC42, DOCK6, GJB2, POFUT2, COL9A3, LBX1, HDAC8, STAT3, IGF1R, FMN1, TBL1X, CALM3,
HOXD1, EBP, BGN, TFAP2B, SRC, FAM20B, IL6, KCNE1, DMRT2, FOXE3, SHOX2, OSR2, MAML1, DLX1, IGFBP3, PIK3R2, CYP19A1, SNRPN, MEOX1, HOXD10, FRZB, RAB8A, ANKH, CDK10, MFNG,
LEF1, WNT7B, EMP1, EMX2, SRCAP, ACVR2A, WNT3, KL, HNF4A, PGM3, SPRY4, BMP1, SMARCA2, DVL2, FBN3, BLM, CDKN1C, MEF2C, RHOA, ACVRL1, GDF3, ZNF141, KCNA3, IFT20, MAML2,
CDH1, HHIP, DHODH, PXDN, MYO10, CANT1, MYCN, SPARC, DCN, ADAMTS12, INVS, CACNA1D, ACVR2B, SMURF1, SMARCA4, VWA2, HDAC9, GSK3B, IFT54, KCNK3, EIF4A3, DNA2, FARP2, SNAI2, BARX1,
ADAMTSL1, FST, FOXC2, BANF1, CYB5B, IL6ST, FOXG1, COG4, AGRN, ORC4, MUSK, ALPP, FOXE1, SNAP29, PTCH2, STRA6, VAX1, PXDNL, NTRK1, JUN, PLS3, CREB1, PTEN, AHI1, MYO1H,
MAML3, COL3A1, KRAS, FKBP10, MYH14, ALG12, F9, AKT3, WNT16, DKK2, PRICKLE1, FOXP2, ZNF341, SPRY1, SLURP1, DLL4, IFT57, ADAMTS7, CHST11, RARB, CHD8, GMNN, AMER1, POSTN, SHANK3,
CALML6, LBR, LTBP4, WNT11, RFNG, AKIRIN2, MBD5, HS6ST1, DOCK8, CALML4, SEC24D, SCLT1, LAMA5, CALML3, CALML5, SPRY3, RTTN, OR56A5, CDH2, PAX7, MSGN1, GRB2, EDARADD, GALNT3, ADAMTS19,
CACNA1A, VPS13B, MAGEL2, BARX2, B4GALT7, RDH10, PTDSS1, KIF22, TLX1, TCTN2, WT1, POTEF, NAA10, LGALS4, SNAI1, LZTR1, VANGL1, LHX4, CCDC28B, MANSC4, NBAS, NDN, HEY1, ATRX, CRIPT,
GJA3, PPIG, PTH2R, TGDS, TCIRG1, PHGDH, NPHP4, RASA1, MEIS2, ALPG, CPLANE2, GJC1, SALL4, NFATC1, NRXN1, TMEM231, TSPEAR, ETV5, MASP1, KCNE2, STKLD1, VSX2, MYOD1, CDAN1, MAP2K2,
CACNA2D1, CD44, CFTR, SP8, KIAA0753, CHST14, IL1B, KIF1A, HOXD8, CACNA1S, UBE3A, DYM, ENG, RMI1, GPR161, FOXD3, KDF1, GH1, PROP1, IRX3, CBL, POGLUT1, TNF, HUWE1, EXOC6B,
EZH2, ZNF778, CEP164, ACTA2, CLCN7, FANCL, IRX1, TSHR, HOXC8, CELSR1, FAT4, MATN1, MCPH1, SIM1, PRKAR2B, EDAR, SOSTDC1, P4HB, COLEC10, SMOC2, WIF1, AMH, KRT14, PKD2, RIPPLY1,
PDE4A, SFRP1, NHEJ1, DISP1, NKX2-5, PKD1, LHX1, CCP110, TBC1D32, SLC2A10, MMP23B, CEP19, ARSL, ATM, KLF4, DACT1, COL11A2, MED13L, RABIF, ARX, CAV3, ZEB2, BMP10, ETV4, HSD3B2,
DDX59, CKAP2L, PBX1, EGFR, CD4, SQLE, ADAMTS15, CHRNG, DCHS1, F3, POLR1B, IQCB1, MRTFA, MYO7A, GRIP1, BCOR, FERMT1, LOX, CCN2, TRDN, TBX18, FANCA, SKI, TBX20, SLC34A1,
SGSH, ALDH7A1, PECAM1, CYP26C1, BTRC, TBX10, CCND1, HESX1, LSM2, MC4R, PUF60, NR5A1, B3GALT6, CKMT1B, SOX17, CKM, NSDHL, OSM, POU5F1, MFAP2, PHOX2B, GDNF, NDE1, KCNJ5, UBE3B,
CAV1, TBP, ALPI, CKB, CKMT2, IFITM5, CERS3, PQBP1, KMT2A, ABCC9, MED12, CEP152, PIGT, ATP13A3, CASP3, DHCR24, AFDN, RYK, NES, MFAP5, TNXB, AR, TSR1, FAT1, CYP3A4,
PDGFRB, REN, GJA5, LEP, GBX2, PCNA, NANOG, UNCX, HOXD3, LHX8, HPRT1, NR0B1, NXN, TSC2, CYP11A1, FAM111A, SRSF1, DYNC1I1, ANKFN1, SNTA1, DMD, CUL7, PROK2, COL4A1, RUNX1,
NODAL, SOX8, ALG2, ADNP, CASR, GNLY, SCARF2, KANSL1, NID1, ASPM, DLK1, PABPN1, CDH15, PAEP, ADAMTS6, CDH3, CYP11B1, PLEK2, MAP3K7, RPS6KA3, NPHP3, HOXA9, CUL4B, CPXM2, ITGB1,
HOXB1, KAT2B, CDK13, GH2, PLEK, MEIS1, ISL1, GJB3, PIGW, SMAD7, ARHGAP29, EPHB3, RPL11, KIAA0825, FOS, CTF1, LIG4, PAPPA, RYR1, AKAP9, CDK5RAP2, COL27A1, SRA1, RYR2, ALDH1A3,
PPP2R5D, TNFRSF11A, DMRT1, POU1F1, LEPR, POLR2A, ZSWIM8, EMX1, RARA, ADAMTSL3, HCCS, RPS19, HDAC1, BRD4, KAT2A, WDR62, TWNK, OCRL, RAB11A, BRAF, CYP27B1, B9D1, PIGV, NRAS, BRPF1,
PRL, PAFAH1B1, DLX4, MYH11, RMP64, FANCC, ANK2, HS2ST1, BRIP1, OSTM1, GNA11, GHR, MCM10, ESR1, AMBN, ATXN10, RELN, KCNJ18, RAB3IP, COL7A1, SCN4A, GDF7, GJB6, SDHC, RBM10,
HMCN1, PSMD12, TGM1, ORC6, ALG8, C1orf105, FZD9, SNX13, BRCA1, PHOSPHO1, PRICKLE3, RFLNA, SMARCE1, KATNB1, P3H1, TGFBR3, SLC35D1, ZNF569, DAND5, ESX1, LCORL, PDS5A, MAP3K20, AKIRIN1, GNPTAB,
IRX6, CD34, CEP41, RERE, ZNF629, PHF6, HSD17B3, ATXN2L, ZNF501, ZFPM2, ZNF763, FBLN5, ZNF44, KREMEN2, DYRK1A, ZNF436, TCTN1, LHX3, LHX9, FBLN2, SEMA3A, STAT1, MYF5, ETS2, NEDD4L,
EPHB1, TRIM32, COL5A1, RFLNB, ZNF541, CNTN6, ITGA8, STAR, PRG4, GJB4, ASPHD1, TG, PTPRC, HEY2, DAAM1, CD8A, MTHFR, GPC4, CDKL5, H2BC21, MMP9, RPL35A, RAD50, IDS, WNT2,
HES5, DIS3L2, TAF1, HNF1B, UBR1, POLI, TSR3, DCAF5, IKBKG, NDST1, LMAN1, FZD6, GLIS3, FOXA2, KIT, YIPF2, IRX5, KISS1R, SBF1, PAPLN, EXOSC2, PJA1, OBSL1, BDNF, NFKB1,
WNT5B, SLIT3, PIEZO2, SYNGAP1, GPC6, HDLBP, CCND2, LIF, CEP63, HOXD4, EFEMP2, CDKN2A, SCN4B, SASS6, CSH2, IFT46, SCX, H4C6, BOC, NRARP, FOXP1, MSTN, EFNB3, MYO15A, RPL5,
PKHD1, NOTCH4, SOS2, CDT1, ASPN, ASXL1, TACR3, MYH6, SMARCC2, MEST, UQCC1, TBX15, PHF21A, NCOR1, CDH7, HNRNPK, BRCA2, EFNA5, RAB38, GJB1, GJA8, CHPF2, SCN1A, CSH1, SIX5,
ESRP2, PHC3, NR2F2, CACNB2, PHIP, IFNG, PIEZO1, RTEL1, NSMF, PRRT2, SOX4, GPC5, CRKL, RAB28, EPHB4, SH3PXD2B, GATA6, RAB5A, TAF6, FGF19, PCDH11X, FGF12, RAPSN, IFT38, IFT22,
EXTL1, PLEKHM1, DKK4, PLOD2, KDM6B, MYRF, COG1, KLB, CASQ2, HNRNPU, ADAMTS18, CEP135, ARRB2, GNRHR, FANCB, F2, REP15, SUMF1, PRKCA, MSMO1, TP53BP1, KCNJ8, DNMT3A, L1CAM, HOXB2,
ADAMTS3, FZD4, SMCHD1, LAMA2, EXOSC3, SETD1B, RUNX3, CSGALNACT1, UBA2, IL1A, PNPLA1, OR10H5, PMM2, MAN2B1, BSX, RSPO2, DPF2, HIF1A, PIK3C3, HHAT, UPF3B, TRAF7, CFC1, STUB1, CHPF,
LRP2, DOK7, SLC12A6, MKRN3, MAFB, CHRNE, ABCC8, STK25, DNAH5, SAMD15, RMI2, FMOD, NSD2, TAAR1, WAPL, SMARCB1, CEP57, CYP1A2, NEK9, WNT2B, FGF11, CRP, PPARG, TEK, KISS1,
PRICKLE4, PRPF4, KDR, SUPT3H, SHROOM3, AKT2, BAZ1B, TGIF1, TRIP11, ADCY10, GNAQ, ZIC4, ETS1, SMN2, EPHB2, THY1, TJP1, GDF11, CER1, CHRDL1, RBBP8, LMNB1, DISC1, SMN1, TCF20,
FAM20A, TBR1, TGIF2LX, NBN, ACTL6B, EDN1, NKX2-1, EDN3, VWC2L, ARFGEF2, WNT8A, GJA4, CTCFL, NTRK2, IGFBP5, TMEM107, CACNA1H, FEN1, TCF3, PAPPA2, TERT, ACTL6A, ASXL3, USB1, CNTF,
MITF, PRICKLE2, DAG1, TECRL, MAPK1, SLC25A21, CSF1, MCFD2, PAPSS1, ROBO2, POLR1C, RAD51, CYP1B1, SETD1A, BRWD3, IGFBP2, ADAMTS13, GET4, H2AC18, PPP3CA, FANCM, PRKD1, DNAH11, NPNT, ZPR1,
GXYLT1, HOXC13, C17orf67, SLCO6A1, DNAJC21, NEUROD1, ATP1A3, ZFP57, PIGO, POMT2, AFF2, FTO, NECTIN3, ESRP1, ARRB1, AFP, KDM5C, ERCC2, MESP1, SC5D, NAA15, PGAP2, TRH, TRARG1, AMMECR1,
LAMA4, ATP6V0A2, EDNRB, SPRED1, BCL11A, ZFHX4, PLOD1, PRPF31, GABRB3, ADAMTS16, TPO, NALCN, DDX11, FDFT1, MYBPC3, LHCGR, AMHR2, IKZF1, H4C7, SAMD9, TAC3, FOXO1, FDXR, KCTD13, ANKUB1,
ALG11, SH3BP4, SLC35C1, ZNF385B, MMUT, BCL2, KREMEN1, RABL2B, PLEKHD1, ADAM10, KIF3B, KRT1, RSPO1, SOX12, SOX15, CACNA1F, CPNE9, TBX19, TGFA, WDR20, AIRE, CYCS, IL10, SLC10A7, D2HGDH,
HSD3B1, GLIS2, LNPK, EFNA3, CD200, ZBTB18, NUMBL, LDLR, MDM2, GOLGA2, GJC2, HNRNPR, RAB3GAP1, RAB27A, MYLK, MFAP1, TCF15, RAB10, EPG5, RBSN, IPO8, GPT, OLIG2, STPG3, SLCO2A1,
H2AC20, INSR, GZMM, TCF7L1, TRAPPC2, DSE, CUX1, CDKN1A, ENAM, HOXA10, HOXA5, POLL, ZFP37, RAB18, CD19, ARID1A, HBB, KITLG, SIX6, GCG, TCF4, THBS1, TSHZ1, HTT, CEP83,
XRCC4, EFNA1, KLHL22, SSTR3, DDR2, CNTNAP2, COL4A5, NUMB, EIF2AK4, APC, NOXRED1, SNX14, ITGAV, ADAMTS8, HMGA2, PKP2, CLOCK, RARS1, PPOX, SNRNP200, SOX7, CNTN4, EMCN, NELL2, LIFR,
GRAMD4, TMEM165, ADCY3, RPGRIP1, CAPN10, GHRHR, LHX2, DNTT, INPP5E, APEX1, DNMT3B, ZSWIM5, CBLN2, DSP

Gene set: Dysostosis
A bone development disease that results_in defective ossification of located_in bone. (Human Disease Ontology, DOID_1934)
